# hydroxykynureninuria

Organism: Xenopus laevis
Source: Alliance of Genome Resources disease annotations
Evidence codes: IEA electronic annotation

An amino acid metabolic disorder characterized by impaired tryptophan metabolism resulting in high urinary excretion of kynurenine, xanthurenic acid and 3-hydroxykynurenine that has material basis in homozygous or compound heterozygous mutation in the KYNU gene on chromosome 2q22.2.

Associated genes (1):
- kynu.L (kynureninase L homeolog): implicated via orthology, IEA based on KYNU (Hsa)

Identifier: DOID:0112257
Synonyms: kynureninase deficiency; KYNURENINASE DEFICIENCY, PARTIAL; xanthurenic aciduria
Parent terms: is a autosomal recessive disease; is a amino acid metabolic disorder
